# Tenosynovitis

Organism: Homo sapiens
Source: Harmonizome dataset DISEASES Text-mining Gene-Disease Association Evidence Scores 2025
Set type: disease
Association: gene-disease associations from automated text-mining of biomedical literature
Measurement: association by text-mining

Genes (112):
CRP, PRTN3, CCL8, TNF, IL6, SLC40A1, CCL7, NOD2, IL17A, IL1B, MMP3, CD4, AGBL2, IFNG, HSPD1, SH2D3A, CD8A, CTLA4, HLA-DRB1, IFNA1, CCL2, TNFSF11, HLA-B, CKMT2, CKMT1B,
IL1A, CKB, CKM, PRSS57, CD68, CCL13, SH2D3C, CCSAP, PIK3C2A, LACC1, ACE, CD274, IL10, IL4, COMP, SIK1, CXCL10, JAK1, IL22, CD80, PDE4A, ALB, KLHL1, TNFRSF11B, RPS23,
TGFB1, IFIH1, PDCD1, IL18, B2M, GPT, CSF2, CXCL8, INS, RAG1, MEFV, IFNAR1, IL2, TNMD, TRIM21, IFNB1, MPO, MN1, CXCL9, YIPF2, TNFRSF10A, IL15, HLA-C, TAC1, PSTPIP1,
PRG4, IFIT5, CXCL13, IRF7, ACAN, PADI4, NLRP3, RSAD2, IL23R, PTPN22, IL1RN, SPAG16, CCDC148, ESX1, CYP19A1, PTH, IL17F, TNFAIP3, IL17RA, IL13, CCL5, S100A10, MMP13, SSB, MVK,
CASP1, CD28, ANXA4, IFNA2, GUF1, TNFSF13B, PTPRC, SOST, SLC25A18, ARL6IP4, CMC2, TTR
